Organism: Candida albicans SC5314
Source: Gene Ontology annotations
Aspect: molecular function
Evidence codes: IEA electronic annotation

Genes annotated directly (3):
- CDC20: enables, IEA
- CDH1 (Cdh1p): enables, IEA
- CAALFM_C304870WA (uncharacterized protein): enables, IEA

GO term: ubiquitin-protein transferase activator activity
Binds to and increases the activity of a ubiquitin-protein transferase.
Identifier: GO:0097027
Parent terms: is a enzyme activator activity; is a ubiquitin-protein transferase regulator activity
Child terms with annotated genes: ubiquitin ligase activator activity (3)
